microRNA: mmu-miR-5110
Species: Mus musculus
Database: DIANA-TarBase v9

Targets supported by HITS-CLIP (2):
- Mideas (mitotic deacetylase associated SANT domain protein)
- Stxbp2 (syntaxin binding protein 2)
